Organism: Canis lupus familiaris
Source: Gene Ontology annotations
Aspect: molecular function
Evidence codes: IEA electronic annotation

Genes annotated directly (1):
- SIRT3 (sirtuin 3): enables, IEA

GO term: NAD-dependent protein lysine delactylase activity
Catalysis of the reaction: H2O + N6-lactoyl-L-lysyl-[protein] + NAD = L-lysyl-[protein] + nicotinamide +2''-O-lactoyl-ADP-D-ribose, transfering a lactoyl group attached to a lysine residue in a protein to NAD.
Identifier: GO:0141208
Parent terms: is a NAD-dependent protein lysine deacetylase activity
